Organism: Mus musculus
Source: Alliance of Genome Resources disease annotations
Further genes annotated only to more specific terms: 1356
Evidence codes: IEA electronic annotation

Associated genes (6):
- Tpi1 (triosephosphate isomerase 1): implicated via orthology, IEA based on TPI1 (Hsa)
- Acat1 (acetyl-Coenzyme A acetyltransferase 1): implicated via orthology, IEA based on ACAT1 (Hsa)
- Taldo1 (transaldolase 1): implicated via orthology, IEA based on TALDO1 (Hsa), tald-1 (Cel)
- Mpi (mannose phosphate isomerase): implicated via orthology, IEA based on MPI (Hsa)
- Oxct1 (3-oxoacid CoA transferase 1): marker via orthology, IEA based on OXCT1 (Hsa)
- Mgat2 (mannoside acetylglucosaminyltransferase 2): implicated via orthology, IEA based on gly-20 (Cel)

Disease: carbohydrate metabolic disorder
An inherited metabolic disorder that affect the catabolism and anabolism of carbohydrates.
Identifier: DOID:2978
Synonyms: carbohydrate metabolism, inborn error; carbohydrate metabolism, inborn errors; disorder of carbohydrate transport and metabolism; inborn carbohydrate metabolism disorder; inborn errors of carbohydrate metabolism
Parent terms: is a inherited metabolic disorder
Child terms with annotated genes: PHGDH deficiency (1); glycogen metabolism disorder (31); Ogden syndrome (3); glycerol kinase deficiency (3); congenital disorder of deglycosylation (2); isolated glycolic aciduria (1); pentosuria (1); D-glyceric aciduria (1); congenital sucrase-isomaltase deficiency (1); congenital lactase deficiency (1); lactose intolerance (1); mucopolysaccharidosis (19); fucosidosis (1); glucosephosphate dehydrogenase deficiency (5); primary hyperoxaluria (3); glycoproteinosis (10); pyruvate decarboxylase deficiency (9); pyruvate carboxylase deficiency disease (1); glucose metabolism disease (1199); fructose-1,6-bisphosphatase deficiency (1); congenital disorder of glycosylation (68); multiple carboxylase deficiency (2); Fructose Metabolism, Inborn Errors (3); Pyruvate Metabolism, Inborn Errors (31); Mannosidase Deficiency Diseases (2); galactosemia (7)
